Organism: Rattus norvegicus
Source: DrugCentral

Targets (9):
- Pde1a (phosphodiesterase 1A): pIC50 6.59; enzyme
- Pde5a (phosphodiesterase 5A): pKi 8.74; enzyme
- Pde1b (phosphodiesterase 1B): pIC50 6.59; enzyme
- Pde4c (phosphodiesterase 4C): pIC50 5.34; enzyme
- Pde4a (phosphodiesterase 4A): pIC50 5.34; enzyme
- Pde4b (phosphodiesterase 4B): pIC50 5.34; enzyme
- Adra1b (adrenoceptor alpha 1B): pKi 6.094; gpcr
- Pde4d (phosphodiesterase 4D): pIC50 5.34; enzyme
- Pde1c (phosphodiesterase 1C): pIC50 6.59; enzyme

Compound: sildenafil
